Organism: Homo sapiens
Source: Harmonizome dataset DisGeNET Gene-Disease Associations
Set type: disease
Association: gene-disease associations curated from genetic association studies
Measurement: genetic association by data aggregation from genome-wide association and other genetic association studies

Genes (293):
A2M, ABCB1, ACTB, AFP, AHSA1, AIMP2, AKT1, AKT2, ALK, ALPP, ANKRD36B, APC, APCS, ASRGL1, ATF1, ATF6, ATP2A2, ATRNL1, AURKA, BCL2, BCOR, BRAF, CALR, CAMTA1, CAPN3,
CASP10, CAV1, CAV2, CAVIN1, CAVIN2, CBX3, CCDC180, CCK, CCL27, CCND1, CD274, CD34, CD36, CD38, CD6, CDK11B, CDK19, CDK2AP2, CDK4, CDK6, CDKN1B, CDKN2A, CDKN2B, CEBPA, CEBPB,
CENPV, CHAMP1, CHEK1, CHEK2, CIB1, CIC, CLDN6, COL11A2, CPM, CREB3L2, CRISPLD2, CRK, CSF1R, CSF3, CTAG1A, CTAG1B, CTAG2, CTDSP1, CTNNB1, DAXX, DDIT3, DDR2, DES, DNER, DNM3,
DUX4, DYRK1B, E2F1, E2F4, EBP, EED, EGFR, EIF2S1, EIF2S2, EIF2S3, EIF4E, EML4, ENPP2, EPAS1, ERCC5, ERG, ETV4, EWSR1, FASN, FGF21, FGF23, FGFR1, FGFR2, FLT1, FOLH1,
FOSB, FOXP1, FRS2, FUS, G0S2, GDNF, GH1, GHR, GLI1, GNAS, GPNMB, GPS2, GRAP2, HBEGF, HCCS, HDAC1, HDAC2, HEATR3, HGF, HMBS, HMGA1, HMGA2, HMGB2, HOXA5, HOXC13,
HSP90AA1, IFI44, IGF1, IGF1R, IGF2, IGF2BP2, IGFBP5, IL22, IL4R, IL6, IMMP2L, INTS1, INTS13, JAZF1, JUN, KCNH1, KIT, KL, KLF6, KNTC1, LAMTOR2, LBR, LDLR, LEP, LEPR,
LGR5, LPP, LRP1, LRRC4, MAD2L1, MAGEA3, MAP3K5, MAPK1, MAPK14, MAZ, MBTPS1, MBTPS2, MDM2, MDM4, MEPE, MET, MIB1, MKI67, MLANA, MLH1, MMP2, MOV10L1, MSH2, MSRA, MTOR,
MVP, MXI1, MYC, MYOCD, NAB2, NANS, NAT10, NF1, NNAT, NR4A3, NUP107, OSBP, PALM, PARP1, PAX8, PDGFRA, PDGFRB, PDIK1L, PDLIM3, PER1, PER2, PGF, PIK3CA, PIK3CB, PIK3CD,
PIK3CG, PLAG1, PLIN1, PLIN2, PLK1, PMAIP1, PML, PNPLA2, PNPLA3, POLDIP2, PPARG, PRAME, PRG4, PRUNE1, PSMD10, PSMD8, PTEN, PTK2, PTK7, PTPRA, PTX3, RASA2, RASSF1, RB1, RET,
RNF19A, RPP14, RPS14, RPSA, S100A1, S100A4, S100A9, S100B, SBF1, SDC1, SERPINE1, SF3B6, SLC12A3, SLPI, SMARCA4, SMARCB1, SMUG1, SOD1, SOX10, SOX2, SOX21, SPIN1, SPPL3, SRC, SREBF1,
SS18, SSX2, SSX2B, STAT3, STAT6, STC1, STS, SUB1, SYT1, TAB2, TAF12, TAF15, TAFAZZIN, TAL1, TARDBP, TBC1D9, TCN1, TERT, TFE3, THPO, THRSP, TIMP1, TIMP4, TNF, TNFRSF10B,
TOP2A, TP53, TP53INP2, TRIO, TSN, TSPAN31, TYRO3, UBASH3A, VIM, WNT1, WWTR1, XPO1, YAP1, YBX1, YEATS4, ZEB1, ZIC1, ZNF654

Gene list: Liposarcoma
A malignant lipomatous neoplasm that arises in fat cells in deep soft tissue retroperitoneum.. A malignant tumor derived from primitive or embryonal lipoblastic cells. It may be composed of well-differentiated fat cells or may be dedifferentiated: myxoid (LIPOSARCOMA, MYXOID), round-celled, or pleomorphic, usually in association with a rich network of capillaries. Recurrences are common and dedifferentiated liposarcomas metastasize to the lungs or serosal surfaces. (From Dorland, 27th ed; Stedman, 25th ed)|A usually painless malignant tumor that arises from adipose tissue. Microscopically, it may contain a spectrum of neoplastic adipocytes ranging from lipoblasts to pleomorphic malignant adipocytes. Representative morphologic variants include: well differentiated, dedifferentiated, pleomorphic, and myxoid/round cell liposarcoma. The metastatic potential is higher in less differentiated tumors. (Experimental Factor Ontology, EFO_0000569)
Link: https://www.disgenet.org/browser/0/1/0/C0023827
